GO term: positive regulation of developmental vegetative growth
Species: Arabidopsis thaliana
Database: Gene Ontology annotations
Description: Any process that activates or increases the frequency, rate or extent of developmental vegetative growth.
Identifier: GO:1905615
Synonyms: up regulation of developmental vegetative growth; up-regulation of developmental vegetative growth; upregulation of developmental vegetative growth
Parent terms: is a positive regulation of developmental growth; is a regulation of developmental vegetative growth
Regulates: positively regulates developmental vegetative growth
Aspect: biological process
Evidence codes: IMP mutant phenotype

Genes annotated directly (2):
- AT4G20350 (oxidoreductase): involved in, IMP (happens during response to cold; happens during response to abscisic acid; happens during response to heat) PMID:32933187
- AT5G08520 (Duplicated homeodomain-like superfamily protein): involved in, IMP PMID:26243618
